bitter taste receptor activity
Gallus gallus, Gene Ontology annotations

Combining with soluble bitter compounds to initiate a change in cell activity. These receptors are responsible for the sense of bitter taste.

Identifier: GO:0033038
Parent terms: is a taste receptor activity
Aspect: molecular function
Evidence codes: IBA biological aspect of ancestor; IDA direct assay; IEA electronic annotation; IMP mutant phenotype

Genes annotated directly (3):
- LOC101747503 (taste receptor type 2 member 40-like): enables, IEA; IBA
- TAS2R40 (taste 2 receptor member 40): enables, IMP PMID:25180257; IMP (part of cellular response to dextromethorphan; part of cellular response to diphenidol) PMID:25796330; IDA PMID:28811548; IEA; 1 more
- TAS2R7 (taste receptor, type 2, member 7): enables, IMP PMID:25180257; IEA; IBA
